# CD4-positive, CD25-positive, alpha-beta regulatory T cell lineage commitment (GO:0002362)

Organism: Mus musculus
Source: miEAA, GO Annotations indirect mature

microRNAs (5):
mmu-miR-130b-3p, mmu-miR-181a-5p, mmu-miR-181b-5p, mmu-miR-210-3p, mmu-miR-29b-2-5p
